Organism: Homo sapiens
Source: Gene Ontology annotations
Aspect: biological process
Evidence codes: IDA direct assay; IEA electronic annotation; ISS sequence or structural similarity

Genes annotated directly (3):
- EMP2 (epithelial membrane protein 2): involved in, IDA PMID:23334331
- HEY1 (hes related family bHLH transcription factor with YRPW motif 1): involved in, ISS
- HEY2 (hes related family bHLH transcription factor with YRPW motif 2): involved in, ISS; IEA

Further genes annotated to more specific terms (14):
CD34, RTN4, RAPGEF2, TMEM100, ADM, DSP, RRAS, RIN2, KDR, CEACAM1, HIF1AN, RAP1A, ASB4, UCN2

GO term: regulation of vasculogenesis
Any process that modulates the frequency, rate or extent of vasculogenesis.
Identifier: GO:2001212
Synonyms: regulation of vascular morphogenesis
Parent terms: is a regulation of cell differentiation
Regulates: regulates vasculogenesis
Child terms with annotated genes: negative regulation of vasculogenesis (2); positive regulation of vasculogenesis (12)
